Organism: Homo sapiens
Source: MSigDB 2026.2.Hs, GO biological process

Members (45):
ADGRE2, ADORA3, BTK, CCR2, CD177, CD300A, CD84, CX3CR1, DDX1, DDX21, DHX36, DNASE1, DNASE1L3, F2RL1, FCGR2B, FERRY3, FES, FGR, GAB2, GATA1, GATA2, HLA-E, ITGAM, ITGB2, LGALS9,
LYN, MAVS, PDPK1, PLA2G3, RAC2, RIGI, SNX4, SPHK2, SPI1, STAP1, STX4, STXBP1, STXBP2, SYK, TAC1, TICAM1, TYROBP, UNC13D, VAMP7, VAMP8

Gene set: GOBP_REGULATION_OF_MYELOID_LEUKOCYTE_MEDIATED_IMMUNITY
regulation of myeloid leukocyte mediated immunity
Exact source: GO:0002886
